GO term: clathrin-dependent endocytosis
Species: Macaca mulatta
Database: Gene Ontology annotations
Description: An endocytosis process that begins when material is taken up into clathrin-coated pits, which then pinch off to form clathrin-coated endocytic vesicles.
Identifier: GO:0072583
Synonyms: clathrin coated pit-dependent endocytosis; clathrin-mediated endocytosis; CME
Parent terms: is a receptor-mediated endocytosis
Child terms with annotated genes: clathrin coat disassembly (4); clathrin-dependent endocytosis of virus by host cell (1); clathrin-dependent synaptic vesicle endocytosis (2)
Aspect: biological process
Evidence codes: IBA biological aspect of ancestor; IEA electronic annotation

Genes annotated directly (3):
- AP2A1 (adaptor related protein complex 2 subunit alpha 1): involved in, IEA; IBA
- AP2A2 (adaptor related protein complex 2 subunit alpha 2): involved in, IEA; IBA
- PICALM (phosphatidylinositol binding clathrin assembly protein): involved in, IEA; IBA

Genes annotated directly: involved in, IBA; IEA (7):
- AP2M1 (adaptor related protein complex 2 subunit mu 1)
- FCHSD2 (FCH and double SH3 domains 2)
- LOC703257
- FNBP1L (formin binding protein 1 like)
- FCHO2 (FCH and mu domain containing endocytic adaptor 2)
- SNAP91 (synaptosome associated protein 91)
- FCHO1 (FCH and mu domain containing endocytic adaptor 1)

Genes annotated directly: involved in, IEA (12):
AP2B1, AP2S1, SGIP1, LMBRD1, CLTC, GAK, SLC9B2, ARHGEF37, CANX, INPP5F, SCYL2, DNAJC6

Genes annotated directly: involved in, IBA (9):
GAS7, ENTHD1, STON2, GPR107, CLTB, CLTA, EPN1, EPN3, EPN2

Further genes annotated to more specific terms (5):
- HSPA8 (heat shock protein family A (Hsp70) member 8)
- ITSN1 (intersectin 1)
- ITSN2 (intersectin 2)
- LOC709412 (heat shock cognate 71 kDa protein-like)
- SIGLEC1 (sialic acid binding Ig like lectin 1)
